retina development in camera-type eye
Danio rerio, Gene Ontology annotations

The process whose specific outcome is the progression of the retina over time, from its formation to the mature structure. The retina is the innermost layer or coating at the back of the eyeball, which is sensitive to light and in which the optic nerve terminates.

Identifier: GO:0060041
Synonyms: retina development in camera-style eye
Parent terms: is a animal gross anatomical part developmental process; part of camera-type eye development
Child terms with annotated genes: retinal pigment epithelium development (13); neural retina development (81); retina morphogenesis in camera-type eye (88); retina vasculature development in camera-type eye (6)
Aspect: biological process
Evidence codes: IBA biological aspect of ancestor; IEA electronic annotation; IGI genetic interaction; IMP mutant phenotype

Genes annotated directly (97):
- apc (APC regulator of WNT signaling pathway): acts upstream of or within, IMP PMID:16938888; IMP PMID:20549742; IMP PMID:20850014
- apcdd1l (APC down-regulated 1 like): acts upstream of or within, IMP PMID:30924555
- atoh7 (atonal bHLH transcription factor 7): acts upstream of or within, IMP PMID:22103894; IMP PMID:25655700
- atp6ap1b (ATPase H+ transporting accessory protein 1b): acts upstream of or within, IMP PMID:15716491
- atp6v0b (ATPase H+ transporting V0 subunit b): acts upstream of or within, IMP PMID:18479681
- atp6v0ca (ATPase H+ transporting V0 subunit ca): acts upstream of or within, IMP PMID:15716491
- atp6v0d1 (ATPase H+ transporting V0 subunit d1): acts upstream of or within, IMP PMID:15716491
- atp6v1h (ATPase H+ transporting V1 subunit H): acts upstream of or within, IMP PMID:15716491
- cacnb2a (calcium voltage-gated channel auxiliary subunit beta 2a): acts upstream of or within, IMP PMID:30924555
- cad (carbamoyl-phosphate synthetase 2, aspartate transcarbamylase, and dihydroorotase): acts upstream of or within, IMP PMID:11476583
- cadm1a (cell adhesion molecule 1a): acts upstream of or within, IMP PMID:30924555
- cadm2b (cell adhesion molecule 2b): acts upstream of or within, IMP PMID:30924555
- cadm4 (cell adhesion molecule 4): acts upstream of or within, IMP PMID:30924555
- cdh11 (cadherin 11, type 2, OB-cadherin (osteoblast)): acts upstream of or within, IMP PMID:22247003
- cdh2 (cadherin 2, type 1, N-cadherin (neuronal)): acts upstream of or within, IMP PMID:17070801
- cdhr1a (cadherin related family member 1a): acts upstream of or within, IMP PMID:30924555
- cdk5r1b (cyclin dependent kinase 5, regulatory subunit 1b (p35)): acts upstream of or within, IMP PMID:24115595
- chaf1b (chromatin assembly factor 1, subunit B): acts upstream of or within, IMP PMID:18156805
- chd7 (chromodomain helicase DNA binding protein 7): acts upstream of or within, IMP PMID:22363697
- clcc1 (chloride channel CLIC like 1): acts upstream of or within, IMP PMID:30157172
- cnnm4b (cyclin and CBS domain divalent metal cation transport mediator 4b): acts upstream of or within, IMP PMID:19200527
- cux2b (cut like homeobox 2b): acts upstream of or within, IMP PMID:30924555
- dcaf8 (DDB1 and CUL4 associated factor 8): acts upstream of or within, IMP PMID:30924555
- dctn1a (dynactin subunit 1a): acts upstream of or within, IMP PMID:11517263
- dmbx1a (diencephalon/mesencephalon homeobox 1a): acts upstream of or within, IMP PMID:20860823 | involved in, IEA
- dmbx1b (diencephalon/mesencephalon homeobox 1b): acts upstream of or within, IMP PMID:20860823 | involved in, IEA
- egr1 (early growth response 1): acts upstream of or within, IMP PMID:30924555
- emc3 (ER membrane protein complex subunit 3): acts upstream of or within, IMP PMID:9151740
- f8 (coagulation factor VIII, procoagulant component): acts upstream of or within, IMP PMID:30924555
- fat1b (FAT atypical cadherin 1b): acts upstream of or within, IMP PMID:30924555
- fen1 (flap structure-specific endonuclease 1): acts upstream of or within, IMP PMID:15716491
- fgf19 (fibroblast growth factor 19): acts upstream of or within, IMP PMID:18089288
- fgf3 (fibroblast growth factor 3): acts upstream of or within, IGI with ZFIN:ZDB-GENO-080710-8 PMID:15809038
- fgf8a (fibroblast growth factor 8a): acts upstream of or within, IGI with ZFIN:ZDB-GENO-080710-8 PMID:15809038
- gdf6a (growth differentiation factor 6a): acts upstream of or within, IMP PMID:17236135; IMP PMID:21070663; IMP PMID:23307924
- get1 (guided entry of tail-anchored proteins factor 1): acts upstream of or within, IMP PMID:15716491
- gjb1b (gap junction protein beta 1b): acts upstream of or within, IMP PMID:30924555
- ift172 (intraflagellar transport 172): acts upstream of or within, IMP PMID:25168386
- ift46 (intraflagellar transport 46 homolog (Chlamydomonas)): acts upstream of or within, IMP PMID:25722189
- inpp5e (inositol polyphosphate-5-phosphatase E): acts upstream of or within, IMP PMID:23022135
- irx1a (iroquois homeobox 1a): acts upstream of or within, IMP PMID:16457994
- itgb1a (integrin subunit beta 1a): acts upstream of or within, IMP PMID:30924555
- kif3b (kinesin family member 3B): acts upstream of or within, IMP PMID:19384852
- kirrel1a (kirre like nephrin family adhesion molecule 1a): acts upstream of or within, IMP PMID:30924555
- lamb2 (laminin subunit beta 2): acts upstream of or within, IMP PMID:30924555
- lamb4 (laminin subunit beta 4): acts upstream of or within, IMP PMID:30924555
- lbhl (LBH regulator of WNT signaling pathway, like): acts upstream of or within, IMP PMID:25999792
- lmx1bb (LIM homeobox transcription factor 1, beta b): acts upstream of or within, IGI with ZFIN:ZDB-MRPHLNO-091218-7, ZFIN:ZDB-MRPHLNO-100629-3 PMID:19500562
- mab21l2 (mab-21-like 2): acts upstream of or within, IMP PMID:25719200
- map1ab (microtubule-associated protein 1Ab): acts upstream of or within, IMP PMID:30924555
- mcm2 (minichromosome maintenance complex component 2): acts upstream of or within, IMP PMID:15716491
- mcm3 (minichromosome maintenance complex component 3): acts upstream of or within, IMP PMID:15716491
- mmp28 (matrix metallopeptidase 28): acts upstream of or within, IMP PMID:30924555
- myo6b (myosin VIb): acts upstream of or within, IMP PMID:30924555
- nphs1 (NPHS1 adhesion molecule, nephrin): acts upstream of or within, IMP PMID:30924555
- nrf1 (nuclear respiratory factor 1): acts upstream of or within, IMP PMID:15716491
- olfm1a (olfactomedin 1a): acts upstream of or within, IMP PMID:18667622
- paics (phosphoribosylaminoimidazole carboxylase, phosphoribosylaminoimidazole succinocarboxamide synthetase): acts upstream of or within, IMP PMID:15716491
- pals1a (protein associated with LIN7 1, MAGUK p55 family member a): acts upstream of or within, IMP PMID:15716491; IMP PMID:16530752
- pals2b (protein associated with LIN7 2, MAGUK p55 family member b): acts upstream of or within, IMP PMID:30924555
- pax10 (paired box 10): acts upstream of or within, IMP PMID:23359656
- pcare1 (photoreceptor cilium actin regulator 1): acts upstream of or within, IGI with ZFIN:ZDB-MRPHLNO-101104-3, ZFIN:ZDB-MRPHLNO-151207-5 PMID:27029556; IMP PMID:27029556
- per1b (period circadian clock 1b): acts upstream of or within, IMP PMID:29157002
- pomgnt2 (protein O-linked mannose N-acetylglucosaminyltransferase 2 (beta 1,4-)): acts upstream of or within, IMP PMID:22958903
- popdc1 (popeye domain cAMP effector 1): acts upstream of or within, IMP PMID:24741362
- prkci (protein kinase C, iota): acts upstream of or within, IMP PMID:11591316; IMP PMID:15716491
- prmt6 (protein arginine methyltransferase 6): acts upstream of or within, IMP PMID:30924555
- prpf31 (PRP31 pre-mRNA processing factor 31 homolog (yeast)): acts upstream of or within, IMP PMID:21051334; IMP PMID:33476374
- ptch1 (patched 1): acts upstream of or within, IMP PMID:19840373
- ptpra (protein tyrosine phosphatase receptor type A): acts upstream of or within, IMP PMID:11836793
- ran (RAN, member RAS oncogene family): acts upstream of or within, IMP PMID:26864484; IMP PMID:30624971
- ranbp9 (RAN binding protein 9): acts upstream of or within, IMP PMID:28359144
- rax (retina and anterior neural fold homeobox): acts upstream of or within, IMP PMID:12947416 | involved in, IEA
- rp1l1a (rp1 like 1a): acts upstream of or within, IGI with ZFIN:ZDB-MRPHLNO-101104-3, ZFIN:ZDB-MRPHLNO-151207-5 PMID:27029556; IMP PMID:27029556 | involved in, IBA
- rp2 (RP2 activator of ARL3 GTPase): acts upstream of or within, IMP PMID:21282572
- rpgrb (retinitis pigmentosa GTPase regulator b): acts upstream of or within, IMP PMID:19955120
- rx1 (retinal homeobox gene 1): involved in, IEA
- rx2 (retinal homeobox gene 2): involved in, IEA
- sacs (sacsin molecular chaperone): acts upstream of or within, IMP PMID:39778749
- seraf (Schwann cell-specific EGF-like repeat autocrine factor): acts upstream of or within, IMP PMID:30924555
- sf1 (splicing factor 1): acts upstream of or within, IMP PMID:15716491
- si:dkey-92j12.5 (si:dkey-92j12.5): acts upstream of or within, IMP PMID:36429029
- slc12a5b (solute carrier family 12 member 5b): acts upstream of or within, IMP PMID:20498234
- slitrk2 (SLIT and NTRK-like family, member 2): acts upstream of or within, IMP PMID:30924555
- smarca5 (SNF2 related chromatin remodeling ATPase 5): acts upstream of or within, IMP PMID:15716491
- smo (smoothened, frizzled class receptor): acts upstream of or within, IMP PMID:12538521
- sptbn5 (spectrin, beta, non-erythrocytic 5): acts upstream of or within, IMP PMID:30924555
- synj1 (synaptojanin 1): acts upstream of or within, IMP PMID:11264308; IMP PMID:9667001
- sypb (synaptophysin b): acts upstream of or within, IMP PMID:30924555
- tdgf1 (teratocarcinoma-derived growth factor 1): acts upstream of or within, IMP PMID:12538521
- tfap2a (transcription factor AP-2 alpha): acts upstream of or within, IMP PMID:19685247
- timp2b (TIMP metallopeptidase inhibitor 2b): acts upstream of or within, IMP PMID:30924555
- trappc11 (trafficking protein particle complex subunit 11): acts upstream of or within, IMP PMID:15716491
- vax1 (ventral anterior homeobox 1): acts upstream of or within, IMP PMID:12538521
- vax2 (ventral anterior homeobox 2): acts upstream of or within, IMP PMID:12538521
- xirp1 (xin actin binding repeat containing 1): acts upstream of or within, IMP PMID:30924555
- znf513a (zinc finger protein 513a): acts upstream of or within, IMP PMID:20797688

Genes annotated directly: involved in, IBA (6):
- cnga3a (cyclic nucleotide gated channel subunit alpha 3a)
- cnga3b
- pax6a (paired box 6a)
- pax6b (paired box 6b)
- pde6a (phosphodiesterase 6A, cGMP-specific, rod, alpha)
- rp1l1b (rp1 like 1b)

Further genes annotated to more specific terms (95):
- alcama (activated leukocyte cell adhesion molecule a)
- crx (cone-rod homeobox)
- lmo2 (LIM domain only 2 (rhombotin-like 1))
- mafba (MAF bZIP transcription factor Ba)
- cep290 (centrosomal protein 290)
- sema4aa (sema domain, immunoglobulin domain (Ig), transmembrane domain (TM) and short cytoplasmic domain, (semaphorin) 4Aa)
- tbcd (tubulin folding cofactor D)
- six6a (SIX homeobox 6a)
- tbx2b (T-box transcription factor 2b)
- tapt1b (transmembrane anterior posterior transformation 1b)
- nsfb (N-ethylmaleimide-sensitive factor b)
- foxc1a (forkhead box C1a)
- tapt1a (transmembrane anterior posterior transformation 1a)
- tatdn1 (TatD DNase domain containing 1)
- foxn4 (forkhead box N4)
- igf2bp1 (insulin like growth factor 2 mRNA binding protein 1)
- bbs4 (Bardet-Biedl syndrome 4)
- il7r (interleukin 7 receptor)
- pbx2 (pre-B-cell leukemia homeobox 2)
- cfdp1 (chromatin remodeling protein CFDP1)
- wfs1a (Wolfram syndrome 1a (wolframin))
- cactin (cactin)
- prox1a (prospero homeobox 1a)
- slbp (stem-loop histone mRNA binding protein)
- dctn1b (dynactin subunit 1b)
- eys (EGF-like photoreceptor maintenance factor)
- wfs1b (Wolfram syndrome 1b (wolframin))
- ttll11 (tubulin tyrosine ligase-like family, member 11)
- gmds (GDP-mannose 4,6-dehydratase)
- otx1 (orthodenticle homeobox 1)
- tbc1d32 (TBC1 domain family, member 32)
- reep6 (receptor accessory protein 6)
- exosc2 (exosome component 2)
- prickle2b (prickle homolog 2b)
- atxn7 (ataxin 7)
- znf644b (zinc finger protein 644b)
- pikfyve (phosphoinositide kinase, FYVE finger containing)
- bcor (BCL6 corepressor)
- abhd12 (abhydrolase domain containing 12, lysophospholipase)
- fzd4 (frizzled class receptor 4)
- ndp (norrin cystine knot growth factor NDP)
- wrap73 (WD repeat containing, antisense to TP73)
- poc1b (POC1 centriolar protein B)
- cep76 (centrosomal protein 76)
- med24 (mediator complex subunit 24)
- znf644a (zinc finger protein 644a)
- llgl1 (LLGL scribble cell polarity complex component 1)
- adamts10 (ADAM metallopeptidase with thrombospondin type 1 motif, 10)
- tubgcp3 (tubulin gamma complex component 3)
- cacna2d4a (calcium voltage-gated channel auxiliary subunit alpha2delta 4a)
- znf408 (zinc finger protein 408)
- bmp7b (bone morphogenetic protein 7b)
- hdac1 (histone deacetylase 1)
- marcksl1b (MARCKS-like 1b)
- ipo13b (importin 13b)
- nr2e3 (nuclear receptor subfamily 2, group E, member 3)
- meis1b (Meis homeobox 1 b)
- ptf1a (pancreas associated transcription factor 1a)
- yap1 (Yes1 associated transcriptional regulator)
- tyrp1a (tyrosinase-related protein 1a)
- lhx1a (LIM homeobox 1a)
- top2b (DNA topoisomerase II beta)
- usp45 (ubiquitin specific peptidase 45)
- gfap (glial fibrillary acidic protein)
- gnl3 (G protein nucleolar 3)
- ush1c (Usher syndrome 1C)
- otx2a (orthodenticle homeobox 2a)
- med27 (mediator complex subunit 27)
- stat3 (signal transducer and activator of transcription 3 (acute-phase response factor))
- cldn19 (claudin 19)
- gle1 (GLE1 RNA export mediator)
- stim2b (stromal interaction molecule 2b)
- foxc1b (forkhead box C1b)
- dnmt3bb.2 (DNA methyltransferase 3 beta, tandem duplicate b.2)
- otx2b (orthodenticle homeobox 2b)
- atp6v0e1 (ATPase H+ transporting V0 subunit e1)
- rpgrip1 (RPGR interacting protein 1)
- sfrp1a (secreted frizzled-related protein 1a)
- dusp26 (dual specificity phosphatase 26)
- bcl6aa (BCL6 transcription repressor aa)
- marcksl1a (MARCKS-like 1a)
- cfi (complement factor I)
- rnf2 (ring finger protein 2)
- bbs9 (Bardet-Biedl syndrome 9)
- sigmar1 (sigma receptor chaperone 1)
- cacna2d4b (calcium voltage-gated channel auxiliary subunit alpha2delta 4b)
- toporsa (topoisomerase I binding, arginine/serine-rich a)
- suv39h1a (SUV39H1 histone lysine methyltransferase a)
- ush2a (Usher syndrome 2A (autosomal recessive, mild))
- stim2a (tromal interaction molecule 2a)
- mib1 (MIB E3 ubiquitin protein ligase 1)
- dnmt1 (DNA methyltransferase 1)
- prom1a (prominin 1a)
- insm1a (INSM transcriptional repressor 1a)
- tbx5a (T-box transcription factor 5a)
